Organism: Bos taurus
Source: Gene Ontology annotations
Aspect: molecular function
Evidence codes: IBA biological aspect of ancestor; IEA electronic annotation; ISS sequence or structural similarity

Genes annotated directly (4):
- G6PC1: enables, IEA; ISS; IBA
- G6PC2: enables, IEA; IBA
- G6PC3: enables, IEA; ISS; IBA
- IMPA1 (inositol monophosphatase 1): enables, ISS; IEA

GO term: glucose-6-phosphatase activity
Catalysis of the reaction: D-glucopyranose 6-phosphate + H2O = D-glucose + phosphate. D-glucopyranose is also known as D-glucose 6-phosphate.
Identifier: GO:0004346
Parent terms: is a sugar-terminal-phosphatase activity
